anchoring junction
Canis lupus familiaris, Gene Ontology annotations

A cell junction that mechanically attaches a cell (and its cytoskeleton) to neighboring cells or to the extracellular matrix.

Identifier: GO:0070161
Synonyms: anchoring cell junction
Parent terms: is a cell junction
Child terms with annotated genes: cell-cell junction (382); cell-substrate junction (139)
Aspect: cellular component
Further genes annotated only to more specific terms: 444
Evidence codes: EXP inferred from experiment; IEA electronic annotation; ISS sequence or structural similarity

Genes annotated directly (5):
- CTNNB1 (catenin beta 1): located in, EXP PMID:10873669; IEA
- DNMBP (dynamin binding protein): located in, IEA; ISS
- DSTYK (dual serine/threonine and tyrosine protein kinase): located in, IEA; ISS
- SCRIB (scribble planar cell polarity protein): located in, EXP PMID:33730553; IEA
- YES1 (YES proto-oncogene 1, Src family tyrosine kinase): located in, EXP PMID:33730553; IEA

Genes annotated directly: located in, ISS; IEA (9):
- AMOTL2 (angiomotin like 2)
- ARHGEF40 (Rho guanine nucleotide exchange factor 40)
- CXCR4 (C-X-C motif chemokine receptor 4)
- DLG1 (discs large MAGUK scaffold protein 1)
- DSG3 (desmoglein 3)
- GJA1 (gap junction protein alpha 1)
- MIP (major intrinsic protein of lens fiber)
- NPHP1 (nephrocystin 1)
- TJP1 (tight junction protein 1)

Genes annotated directly: located in, IEA (62):
CDC42BPB, KAZN, XIRP1, FERMT2, SORBS3, XIRP2, AMOT, PRX, PTK7, FCHSD2, A0A8I3NFJ8, BAIAP2L2, PACSIN2, SCN5A, TRIP6, PKP4, CD53, LIMD1, CTNND2, PKN2, ARHGAP21, AJUBA, HEG1, HMCN1, PTPRU,
TBC1D2B, CADM3, FERMT3, SNTA1, A0A8I3SCQ1, TBC1D2, WWP1, FERMT1, KCND2, CLIC4, PKP2, WTIP, JAML, FER, SNTB2, PECAM1, CD2AP, ITGA3, CLCA2, CD99L2, SNTB1, ARHGAP24, DLG5, KRIT1, FBP2,
PCDH12, DBN1, FYB1, PTPRJ, RAPGEF2, CDHR2, FAT2, LPP, ADA, CLDND1, AMOTL1, ADGRL3
